ZNF92 (Homo sapiens): relations recorded in curated interaction databases

ZNF92 interacts with ADARB1 (BioGRID) [PMID 33961781]; ANKRD36B (BioGRID) [PMID 33961781]; ANOS1 (BioGRID) [PMID 33961781]; APP (IntAct/BioGRID) [PMID 28514442, 31413325, 33961781, 35914814]; CBX6 (BioGRID) [PMID 33961781]; CCDC137 (BioGRID) [PMID 33961781]; CHIC1 (BioGRID) [PMID 33961781]; CREB1 (IntAct/BioGRID) [PMID 20211142]; CSRNP1 (BioGRID) [PMID 33961781]; CUL9 (BioGRID) [PMID 33961781]; FAXC (BioGRID) [PMID 33961781]; FBLN5 (BioGRID) [PMID 33961781]; GAPDH (IntAct/BioGRID) [PMID 30021884]; GPATCH4 (IntAct/BioGRID) [PMID 28514442, 33961781]; H1-6 (IntAct/BioGRID) [PMID 28514442, 33961781]; HSPB8 (IntAct/BioGRID) [PMID 28514442]; KLHL40 (IntAct/BioGRID) [PMID 28514442, 33961781]; LARP7 (BioGRID) [PMID 33961781]; LTBP2 (BioGRID) [PMID 33961781]; MAGEB2 (BioGRID) [PMID 33961781]; MAPK6 (IntAct/BioGRID) [PMID 28514442]; MEOX2 (BioGRID) [PMID 32296183]; NOP2 (BioGRID) [PMID 33961781]; NOTCH2 (BioGRID) [PMID 33961781]; PPP1R15A (IntAct/BioGRID) [PMID 28514442, 33961781].
ZNF92 interacts with PURG (BioGRID) [PMID 33961781]; RPL13A (BioGRID) [PMID 33961781]; RPL17 (BioGRID) [PMID 33961781]; RPL23A (BioGRID) [PMID 33961781]; RPL27A (BioGRID) [PMID 33961781]; RPS16 (BioGRID) [PMID 33961781]; RPS3 (BioGRID) [PMID 33961781]; SDC2 (IntAct/BioGRID) [PMID 28514442, 33961781]; SDC4 (BioGRID) [PMID 33961781]; SPANXN2 (BioGRID) [PMID 33961781]; STAT6 (IntAct/BioGRID) [PMID 20211142]; SURF6 (BioGRID) [PMID 33961781]; TIMM50 (BioGRID) [PMID 33961781]; TNFRSF1B (BioGRID) [PMID 33961781]; TRIM28 (BioGRID) [PMID 33961781, 35271311]; TRIM44 (IntAct/BioGRID) [PMID 28514442, 33961781]; UBE2O (IntAct/BioGRID) [PMID 28514442]; ZKSCAN8 (BioGRID) [PMID 33961781]; ZNF169 (IntAct/BioGRID) [PMID 28514442, 33961781]; ZNF223 (IntAct/BioGRID) [PMID 28514442, 33961781]; ZNF324B (IntAct/BioGRID) [PMID 28514442, 33961781]; ZNF460 (BioGRID) [PMID 33961781]; ZNF467 (BioGRID) [PMID 33961781]; ZNF514 (BioGRID) [PMID 33961781]; ZNF550 (IntAct/BioGRID) [PMID 28514442, 33961781].
ZNF92 interacts with ZNF707 (IntAct/BioGRID) [PMID 26186194, 28514442, 33961781]; ZNF764 (BioGRID) [PMID 33961781]; ZNF777 (BioGRID) [PMID 33961781].